Set: Thymus-naive regulatory t cell
Species: Homo sapiens
Database: Harmonizome dataset Tabula Sapiens Gene-Cell Associations
Description: naive regulatory t cell from thymus associated with CL_0002677 (Tabula Sapiens)
Set type: cell type
Association: gene-cell type associations by differential expression of gene across cell types
Measurement: gene expression by RNA-seq

Genes (100):
- FOXP3 (forkhead box P3)
- MAD1L1 (mitotic arrest deficient 1 like 1)
- DNAH8 (dynein axonemal heavy chain 8)
- CTLA4 (cytotoxic T-lymphocyte associated protein 4)
- CCR8 (C-C motif chemokine receptor 8)
- RAB43 (RAB43, member RAS oncogene family)
- TIGIT (T cell immunoreceptor with Ig and ITIM domains)
- ZAP70 (zeta chain of T cell receptor associated protein kinase 70)
- FBXL14 (F-box and leucine rich repeat protein 14)
- EDC4 (enhancer of mRNA decapping 4)
- FBLN7 (fibulin 7)
- RTKN2 (rhotekin 2)
- TNFRSF4 (TNF receptor superfamily member 4)
- IL21R (interleukin 21 receptor)
- ZGPAT (zinc finger CCCH-type and G-patch domain containing)
- HS3ST3B1 (heparan sulfate-glucosamine 3-sulfotransferase 3B1)
- ATP6V0C (ATPase H+ transporting V0 subunit c)
- ADORA2A (adenosine A2a receptor)
- LIME1 (Lck interacting transmembrane adaptor 1)
- JAK3 (Janus kinase 3)
- IKZF2 (IKAROS family zinc finger 2)
- LCK (LCK proto-oncogene, Src family tyrosine kinase)
- SIRPG (signal regulatory protein gamma)
- TRAF1 (TNF receptor associated factor 1)
- SUPT4H1 (SPT4 homolog, DSIF elongation factor subunit)
- PPP6R1 (protein phosphatase 6 regulatory subunit 1)
- SPOCK2 (SPARC (osteonectin), cwcv and kazal like domains proteoglycan 2)
- LEF1 (lymphoid enhancer binding factor 1)
- ERCC5 (ERCC excision repair 5, endonuclease)
- DPH1 (diphthamide biosynthesis 1)
- ATG9A (autophagy related 9A)
- ZACN (zinc activated ion channel)
- CD5 (CD5 molecule)
- ARHGEF1 (Rho guanine nucleotide exchange factor 1)
- CD7 (CD7 molecule)
- PLCG1 (phospholipase C gamma 1)
- KIF21B (kinesin family member 21B)
- ZNF862 (zinc finger protein 862)
- ABHD16A (abhydrolase domain containing 16A, phospholipase)
- FXYD5 (FXYD domain containing ion transport regulator 5)
- SKAP1 (src kinase associated phosphoprotein 1)
- ABCC1 (ATP binding cassette subfamily C member 1 (ABCC1 blood group))
- IFITM1 (interferon induced transmembrane protein 1)
- TMC8 (transmembrane channel like 8)
- BATF (basic leucine zipper ATF-like transcription factor)
- DGKA (diacylglycerol kinase alpha)
- DBNDD2 (dysbindin domain containing 2)
- RASAL3 (RAS protein activator like 3)
- USP20 (ubiquitin specific peptidase 20)
- ARHGAP9 (Rho GTPase activating protein 9)
- PTPRCAP (protein tyrosine phosphatase receptor type C associated protein)
- TSHR (thyroid stimulating hormone receptor)
- GET4 (guided entry of tail-anchored proteins factor 4)
- RAVER1 (ribonucleoprotein, PTB binding 1)
- FAM153B (family with sequence similarity 153 member B)
- PMCH (pro-melanin concentrating hormone)
- RELL2 (RELT like 2)
- GBP5 (guanylate binding protein 5)
- CEACAM21 (CEA cell adhesion molecule 21)
- NBPF15 (NBPF member 15)
- DENND1C (DENN domain containing 1C)
- GLCCI1 (glucocorticoid induced 1)
- ZC3H11A (zinc finger CCCH-type containing 11A)
- EVL (Enah/Vasp-like)
- SCO2 (synthesis of cytochrome C oxidase 2)
- DENND2D (DENN domain containing 2D)
- CDK5RAP3 (CDK5 regulatory subunit associated protein 3)
- LRCH4 (leucine rich repeats and calponin homology domain containing 4)
- GCNT4 (glucosaminyl (N-acetyl) transferase 4)
- ATXN7 (ataxin 7)
- SARAF (store-operated calcium entry associated regulatory factor)
- CHTF8 (chromosome transmission fidelity factor 8)
- SRCAP (Snf2 related CREBBP activator protein)
- MAN2B1 (mannosidase alpha class 2B member 1)
- JMJD7-PLA2G4B (JMJD7-PLA2G4B readthrough)
- UBASH3A (ubiquitin associated and SH3 domain containing A)
- LAG3 (lymphocyte activating 3)
- APOBEC3D (apolipoprotein B mRNA editing enzyme catalytic subunit 3D)
- TCF7 (transcription factor 7)
- AGAP2 (ArfGAP with GTPase domain, ankyrin repeat and PH domain 2)
- ITGB7 (integrin subunit beta 7)
- CDKN1B (cyclin dependent kinase inhibitor 1B)
- ITK (IL2 inducible T cell kinase)
- CDC25B (cell division cycle 25B)
- RAC2 (Rac family small GTPase 2)
- KCNA3 (potassium voltage-gated channel subfamily A member 3)
- FLT3LG (fms related receptor tyrosine kinase 3 ligand)
- NOP2 (NOP2 nucleolar protein)
- CCR7 (C-C motif chemokine receptor 7)
- ARPC4-TTLL3 (ARPC4-TTLL3 readthrough)
- SLC25A32 (solute carrier family 25 member 32)
- OTOF (otoferlin)
- IGFLR1 (IGF like family receptor 1)
- ZBED6 (zinc finger BED-type containing 6)
- PRKCH (protein kinase C eta)
- MRTFB (myocardin related transcription factor B)
- MRPL38 (mitochondrial ribosomal protein L38)
- CD3E (CD3 epsilon subunit of T-cell receptor complex)
- HCN2 (hyperpolarization activated cyclic nucleotide gated potassium and sodium channel 2)
- CORO1A (coronin 1A)
